regulation of steroid hormone biosynthetic process
Mus musculus, Gene Ontology annotations

Any process that modulates the frequency, rate or extent of the chemical reactions and pathways resulting in the formation of steroid hormones,compounds with a 1, 2, cyclopentanoperhydrophenanthrene nucleus that act as hormones.

Identifier: GO:0090030
Parent terms: is a regulation of hormone biosynthetic process; is a regulation of steroid biosynthetic process
Child terms with annotated genes: regulation of glucocorticoid biosynthetic process (12); regulation of aldosterone biosynthetic process (8); positive regulation of steroid hormone biosynthetic process (12); negative regulation of steroid hormone biosynthetic process (6)
Aspect: biological process
Evidence codes: IMP mutant phenotype

Genes annotated directly (1):
- Lhcgr (luteinizing hormone/choriogonadotropin receptor): acts upstream of or within, IMP PMID:11145748

Further genes annotated to more specific terms (22):
Rest Mc2r Igf1 Pomc Bmp6 Igf2 Nr3c1 Igf1r Bmp2 Clcn2 H6pd Wnt4 Cyp17a1 Nr5a2 Gh Dkk3 Dgkq Dab2 Por Atp1a1 Bmp5 Pde8b
